Organism: Schizosaccharomyces pombe
Source: Gene Ontology annotations
Aspect: molecular function
Evidence codes: EXP inferred from experiment; IBA biological aspect of ancestor; IDA direct assay; IEA electronic annotation; TAS traceable author statement

Genes annotated directly (10):
- mal3 (microtubule-binding protein Mal3): enables, IDA PMID:15062095; EXP PMID:23128140; EXP PMID:36536175; IBA; 1 more
- tip1 (CLIP170 family protein Tip1): enables, IDA (happens during mitotic interphase) PMID:15177031; EXP PMID:36536175
- dis1: enables, EXP (part of plus-end specific microtubule depolymerization) PMID:36435910; IEA
- dad1 (DASH complex subunit Dad1): contributes to, IBA
- dad3 (DASH complex subunit Dad3): contributes to, IBA
- nsk1: enables, EXP PMID:22065639
- tea2: enables, EXP PMID:36536175
- alp11 (tubulin-specific chaperone cofactor B): enables, IBA
- spc7 (outer kinetochore KNL network protein, KNL-1 family member, blinkin, Spc7): enables, TAS PMID:15371542
- alp14: enables, TAS PMID:15464854; IEA

Complexes and other annotated entities (1):
- Tea2 microtubule plus-end tracking complex: enables, IDA PMID:18059460

GO term: microtubule plus-end binding
Binding to the plus end of a microtubule.
Identifier: GO:0051010
Parent terms: is a microtubule binding
